# kinetochore assembly

Organism: Xenopus tropicalis
Source: Gene Ontology annotations
Aspect: biological process
Evidence codes: IBA biological aspect of ancestor; IEA electronic annotation

The aggregation, arrangement and bonding together of a set of components to form the kinetochore, a multisubunit complex that is located at the centromeric region of DNA and provides an attachment point for the spindle microtubules.

Genes annotated directly (5):
- dlgap5 (discs large homolog associated protein 5): involved in, IBA
- cenpw (centromere protein W): acts upstream of or within, IEA | involved in, IBA
- mis12 (MIS12 kinetochore complex component): involved in, IBA
- cenpc (centromere protein C): acts upstream of or within, IEA | involved in, IBA
- TGas113e22.1: involved in, IBA

Genes annotated directly: acts upstream of or within, IEA (6):
cenph, cenphl, cenpk, cenpo, cenpt, cenpx

Further genes annotated to more specific terms (8):
- oip5 (Opa interacting protein 5)
- cenpi (centromere protein I)
- kntc1 (kinetochore associated 1)
- nasp (nuclear autoantigenic sperm protein (histone-binding))
- cenpp (centromere protein P)
- cenpn (centromere protein N)
- itgb3bp (integrin subunit beta 3 binding protein)
- mis18a (MIS18 kinetochore protein A)

Identifier: GO:0051382
Parent terms: is a kinetochore organization; is a protein-containing complex assembly; is a membraneless organelle assembly
Child terms with annotated genes: CENP-A containing chromatin assembly (7); protein localization to kinetochore involved in kinetochore assembly (1)
